Gene list: PMC7905883-12967 2021 2751 MOESM2 ESM.xlsx-Table S5 DM-Unnamed 11 DMPK
Species: Homo sapiens
Database: Enrichr library Rummagene kinases
Study: PMC7905883
Set type: gene sets mined from supplementary tables of open-access papers
Resource: https://rummagene.com/

Genes (51):
- FGD6 (FYVE, RhoGEF and PH domain containing 6)
- CELF2 (CUGBP Elav-like family member 2)
- TASOR2 (transcription activation suppressor family member 2)
- ALDH5A1 (aldehyde dehydrogenase 5 family member A1)
- PIK3C2G (phosphatidylinositol-4-phosphate 3-kinase catalytic subunit type 2 gamma)
- MARCHF1 (membrane associated ring-CH-type finger 1)
- ADAMTS3 (ADAM metallopeptidase with thrombospondin type 1 motif 3)
- PPP2R5E (protein phosphatase 2 regulatory subunit B'epsilon)
- SIGLEC15 (sialic acid binding Ig like lectin 15)
- NCAM2 (neural cell adhesion molecule 2)
- DSCAM (DS cell adhesion molecule)
- ZNHIT6 (zinc finger HIT-type containing 6)
- SLC36A2 (solute carrier family 36 member 2)
- CRAMP1 (cramped chromatin regulator 1)
- LINGO2 (leucine rich repeat and Ig domain containing 2)
- ECT2L (epithelial cell transforming 2 like)
- CRLF3 (cytokine receptor like factor 3)
- CYP4F3 (cytochrome P450 family 4 subfamily F member 3)
- SLC14A2 (solute carrier family 14 member 2)
- GNAZ (G protein subunit alpha z)
- CRTAC1 (cartilage acidic protein 1)
- ADAP2 (ArfGAP with dual PH domains 2)
- CHORDC1 (cysteine and histidine rich domain containing 1)
- GDI2 (GDP dissociation inhibitor 2)
- FOXP4 (forkhead box P4)
- HECA (HECA ribonucleoprotein granule regulator)
- TRPM7 (transient receptor potential cation channel subfamily M member 7)
- PTPRJ (protein tyrosine phosphatase receptor type J)
- PTPRT (protein tyrosine phosphatase receptor type T)
- RNF213 (ring finger protein 213)
- USP36 (ubiquitin specific peptidase 36)
- XKR9 (XK related 9)
- AUTS2 (activator of transcription and developmental regulator AUTS2)
- MAPK8IP3 (mitogen-activated protein kinase 8 interacting protein 3)
- KCNMA1 (potassium calcium-activated channel subfamily M alpha 1)
- GLTP (glycolipid transfer protein)
- REPS1 (RALBP1 associated Eps domain containing 1)
- EPG5 (ectopic P-granules 5 autophagy tethering factor)
- PCDH7 (protocadherin 7)
- EIF4A2 (eukaryotic translation initiation factor 4A2)
- SORBS2 (sorbin and SH3 domain containing 2)
- VIPR2 (vasoactive intestinal peptide receptor 2)
- ASTN2 (astrotactin 2)
- SRRM4 (serine/arginine repetitive matrix 4)
- NPTX1 (neuronal pentraxin 1)
- TMEM74 (transmembrane protein 74)
- NSF (N-ethylmaleimide sensitive factor, vesicle fusing ATPase)
- SOX5 (SRY-box transcription factor 5)
- DPP6 (dipeptidyl peptidase like 6)
- GDA (guanine deaminase)
- RPTOR (regulatory associated protein of MTOR complex 1)
